Organism: Homo sapiens
Source: Probes & Drugs

Targets (11):
- HDAC1 (histone deacetylase 1): biochemical pActivity 6.44
- HDAC10 (histone deacetylase 10): biochemical pActivity 6.44
- HDAC11 (histone deacetylase 11): biochemical pActivity 6.44
- HDAC2 (histone deacetylase 2): biochemical pActivity 6.44
- HDAC3 (histone deacetylase 3): biochemical pActivity 6.44
- HDAC4 (histone deacetylase 4): biochemical pActivity 6.44
- HDAC5 (histone deacetylase 5): biochemical pActivity 6.44
- HDAC6 (histone deacetylase 6): biochemical pActivity 6.44
- HDAC7 (histone deacetylase 7): biochemical pActivity 6.44
- HDAC8 (histone deacetylase 8): biochemical pActivity 6.44
- HDAC9 (histone deacetylase 9): biochemical pActivity 6.44

Compound: N-(6-Mercapto-hexyl)-benzamide
